Organism: Homo sapiens
Source: Rat Genome Database disease ontology annotations
Evidence codes: IAGP association of genotype and phenotype

Genes annotated directly (1):
- CST6 (cystatin E/M): IAGP from ClinVar; IAGP from OMIM; IAGP from ClinVar PMID:25741868

Disease: ectodermal dysplasia 15
An ectodermal dysplasia characterized by onset in early childhood of hypotrichosis and absence of sweating except with extreme exercise that has material basis in homozygous or compound heterozygous mutation in the CST6 gene on chromosome 11q13.1.
Identifier: DOID:0111651
Synonyms: ECTD15; Ectodermal Dysplasia 15, Hypohidrotic/Hair Type
Parent terms: is a autosomal recessive disease; is a hypohidrotic ectodermal dysplasia
